CAR-1
Homo sapiens, Harmonizome dataset COSMIC Cell Line Gene CNV Profiles

Human rectal carcinoma cell line. (BRENDA Tissue and Enzyme Source Ontology, BTO_0003131)

Set type: cell line
Association: gene-cell line associations by copy number variation of gene across cell lines
Measurement: copy number variation by microarray

High copy number (2):
TMPRSS15, CHODL

Low copy number (7):
NF2, ITPR2, TOGARAM1, MAOB, ZNF826P, PSG4, LOC284344
